GO term: positive regulation of proteasomal protein catabolic process
Species: Sus scrofa
Database: Gene Ontology annotations
Description: Any process that activates or increases the frequency, rate or extent of proteasomal protein catabolic process.
Identifier: GO:1901800
Synonyms: activation of proteasome-mediated protein catabolic process; activation of proteasome-mediated protein catabolism; positive regulation of proteasome-mediated protein catabolic process; positive regulation of proteasome-mediated protein catabolism; up regulation of proteasomal protein catabolic process; up regulation of proteasome-mediated protein catabolic process
Parent terms: is a positive regulation of protein catabolic process; is a regulation of proteasomal protein catabolic process
Regulates: positively regulates proteasomal protein catabolic process
Child terms with annotated genes: positive regulation of proteasomal ubiquitin-dependent protein catabolic process (50); positive regulation of ERAD pathway (13)
Aspect: biological process
Evidence codes: IBA biological aspect of ancestor; IEA electronic annotation

Genes annotated directly (1):
- ECSCR (endothelial cell surface expressed chemotaxis and apoptosis regulator): involved in, IBA

Genes annotated directly: involved in, IEA (10):
- BAG2 (BAG cochaperone 2)
- DAB2IP (DAB2 interacting protein)
- DDRGK1 (DDRGK domain containing 1)
- FBXW7 (F-box and WD repeat domain containing 7)
- KCNE2 (potassium voltage-gated channel subfamily E regulatory subunit 2)
- NEURL3 (neuralized E3 ubiquitin protein ligase 3)
- NUPR1 (nuclear protein 1, transcriptional regulator)
- OSBPL7 (oxysterol binding protein like 7)
- TMTC3 (transmembrane O-mannosyltransferase targeting cadherins 3)
- TREM2 (triggering receptor expressed on myeloid cells 2)

Further genes annotated to more specific terms (61):
ATXN3, AXIN1, AXIN2, BAG6, BCAP31, CBFA2T3, CCDC6, CDC20, CDC20B, CLU, COP1, CSNK1D, CSNK1E, DAB2, DDA1, DET1, DVL1, FBXW8, GSK3A, HAMP, HERPUD1, HSPA1A, HSPA1B, LIMK2, LRRK2,
MDM2, MTOR, NKD2, NOP53, NUB1, PABIR1, PABIR2, PAQR3, PIAS1, PLK1, PLK3, PRICKLE1, PSEN1, PSMD10, RACK1, RAD23A, RBX1, RNF180, RNFT1, RNFT2, SH3RF2, SIRT2, SIRT6, SOCS4, SOCS5,
STUB1, TF, TMEM259, TMX1, TRIB1, TRIB2, UBQLN1, UBQLN2, USP13, USP5, VCP
